microRNA set: C17orf62
Species: Homo sapiens
Database: miEAA, NPInter mature

microRNAs (5):
- hsa-miR-193b-3p
- hsa-miR-10a-3p
- hsa-miR-339-5p
- hsa-miR-760
- hsa-miR-10b-3p
